Organism: Homo sapiens
Source: Harmonizome dataset TISSUES Text-mining Tissue Protein Expression Evidence Scores
Set type: tissue
Association: protein-tissue associations from automated text-mining of biomedical literature
Measurement: association by text-mining

Genes (29):
TRIP11, FOXQ1, HOXD3, HOXB3, HOXA3, FRS2, LGALS4, TPO, NKX2-5, NKX2-1, ANOS1, CHRD, PAX8, WNT1, TGFBR1, NRP1, FOXM1, TBX1, MAOB, PAX2, MAOA, SLC6A4, NGFR, H3-7, H3-3B,
H3-3A, PTPN11, CHGA, TGFB1

Set: pharyngeal organ
An outpocketing of the gill cavity in certain teleosts. Functioning as accessory digestive organs, e.g. Dorosoma (Clupeidae), Ophiocephalidae, Heterotis (Osteoglossidae), Anabantidae. Also found in Heterotidae, Characidae, Chanoidei, Gonorhynchoidei, Clupeidae and Engraulidae. (BRENDA Tissue and Enzyme Source Ontology, BTO_0004195)
